# CD4+ T cell, Pancreas, Pancreatic tumor

Organism: Mus musculus
Source: CellMarker 2.0
Tissue: Pancreas
Condition: Pancreatic tumor

Marker genes (3):
- Cd3e (CD3 antigen, epsilon polypeptide): reported as CD3; experiment (PMID 33158848)
- Cd4 (CD4 antigen): experiment (PMID 33158848)
- Ptprc (protein tyrosine phosphatase receptor type C): experiment (PMID 33158848)

Cell Ontology: CL:0000624
Papers: Epigenetic and Transcriptional Control of the Epidermal Growth Factor Receptor Regulates the Tumor Immune Microenvironment in Pancreatic Cancer. Cancer discovery 2020 (PMID 33158848)
